mRNA export from nucleus
Macaca mulatta, Gene Ontology annotations

The directed movement of mRNA from the nucleus to the cytoplasm.

Identifier: GO:0006406
Synonyms: mRNA export from cell nucleus; mRNA export out of nucleus; mRNA transport from nucleus to cytoplasm; mRNA-nucleus export
Parent terms: is a RNA export from nucleus; is a mRNA transport; part of gene expression
Child terms with annotated genes: poly(A)+ mRNA export from nucleus (21); mRNA export from nucleus in response to heat stress (2)
Aspect: biological process
Evidence codes: IBA biological aspect of ancestor; IEA electronic annotation

Genes annotated directly: involved in, IBA (6):
- ALYREF (Aly/REF export factor)
- MCM3AP (minichromosome maintenance complex component 3 associated protein)
- NCBP2L (nuclear cap binding protein subunit 2 like)
- NUP85 (nucleoporin 85)
- NUP88 (nucleoporin 88)
- TPR (translocated promoter region, nuclear basket protein)

Genes annotated directly: involved in, IEA (22):
- THOC2 (THO complex subunit 2)
- NUP214 (nucleoporin 214)
- NXF1 (nuclear RNA export factor 1)
- SEM1 (SEM1 26S proteasome subunit)
- RBM8A (RNA binding motif protein 8A)
- DDX25 (DEAD-box helicase 25)
- NXF3 (nuclear RNA export factor 3)
- NUP133 (nucleoporin 133)
- HNRNPA2B1 (heterogeneous nuclear ribonucleoprotein A2/B1)
- SRSF3 (serine and arginine rich splicing factor 3)
- NXT1 (nuclear transport factor 2 like export factor 1)
- GLE1 (GLE1 RNA export mediator)
- EIF4E (eukaryotic translation initiation factor 4E)
- LOC693880
- FMR1 (Fragile X messenger ribonucleoprotein 1)
- ENY2 (ENY2 transcription and export complex 2 subunit)
- XPO1 (exportin 1)
- CHTOP (chromatin target of PRMT1)
- LOC706140 (nuclear RNA export factor 2)
- DDX39A (DExD-box helicase 39A)
- EIF4A3 (eukaryotic translation initiation factor 4A3)
- YTHDC1 (YTH N6-methyladenosine RNA binding protein C1)

Genes annotated directly: involved in, IBA; IEA (5):
- THOC3 (THO complex subunit 3)
- NUP107 (nucleoporin 107)
- THOC1 (THO complex subunit 1)
- NCBP2 (nuclear cap binding protein subunit 2)
- THOC7 (THO complex subunit 7)

Genes annotated directly: involved in, IEA; IBA (5):
DDX39B, FYTTD1, NCBP1, THOC5, THOC6

Further genes annotated to more specific terms (11):
- IWS1 (interacts with SUPT6H, CTD assembly factor 1)
- RAN (RAN, member RAS oncogene family)
- POLDIP3 (DNA polymerase delta interacting protein 3)
- ZC3H11A (zinc finger CCCH-type containing 11A)
- F6W8R8
- NUP160 (nucleoporin 160)
- NUP93 (nucleoporin 93)
- LOC709576 (ATP-dependent RNA helicase DDX19B)
- ZC3H11D (zinc finger CCCH-type containing 11D)
- NXT2 (nuclear transport factor 2 like export factor 2)
- PCID2 (PCI domain containing 2)
